Organism: Homo sapiens
Source: Enrichr library Orphanet Augmented 2021
Set type: genes associated with a disease
Resource: http://www.orphadata.org/

Genes (101):
- ACAP1 (ArfGAP with coiled-coil, ankyrin repeat and PH domains 1)
- AKNA (AT-hook transcription factor)
- ALOX5AP (arachidonate 5-lipoxygenase activating protein)
- APOBR (apolipoprotein B receptor)
- ARHGAP25 (Rho GTPase activating protein 25)
- ARHGAP30 (Rho GTPase activating protein 30)
- ARHGAP4 (Rho GTPase activating protein 4)
- ARHGAP45 (Rho GTPase activating protein 45)
- ARHGAP9 (Rho GTPase activating protein 9)
- BIN2 (bridging integrator 2)
- C11orf21 (chromosome 11 open reading frame 21)
- CCDC88B (coiled-coil and HOOK domain protein 88B)
- CD244 (CD244 molecule)
- CD300A (CD300a molecule)
- CD37 (CD37 molecule)
- CD3E (CD3 epsilon subunit of T-cell receptor complex)
- CD48 (CD48 molecule)
- CD52 (CD52 molecule)
- CD53 (CD53 molecule)
- CD79B (CD79b molecule)
- CEACAM21 (CEA cell adhesion molecule 21)
- CORO1A (coronin 1A)
- CST7 (cystatin F)
- CXCR3 (C-X-C motif chemokine receptor 3)
- CXorf65 (chromosome X open reading frame 65)
- CYTH4 (cytohesin 4)
- CYTIP (cytohesin 1 interacting protein)
- DEF6 (DEF6 guanine nucleotide exchange factor)
- DOK2 (docking protein 2)
- DPEP2 (dipeptidase 2)
- FERMT3 (FERM domain containing kindlin 3)
- FGD3 (FYVE, RhoGEF and PH domain containing 3)
- FGR (FGR proto-oncogene, Src family tyrosine kinase)
- FMNL1 (formin like 1)
- FUT7 (fucosyltransferase 7)
- GMFG (glia maturation factor gamma)
- GPR132 (G protein-coupled receptor 132)
- GPR65 (G protein-coupled receptor 65)
- GPSM3 (G protein signaling modulator 3)
- HCLS1 (hematopoietic cell-specific Lyn substrate 1)
- HCST (hematopoietic cell signal transducer)
- ICAM3 (intercellular adhesion molecule 3)
- IKZF1 (IKAROS family zinc finger 1)
- IL10RA (interleukin 10 receptor subunit alpha)
- IL12RB1 (interleukin 12 receptor subunit beta 1)
- IL16 (interleukin 16)
- IL2RG (interleukin 2 receptor subunit gamma)
- INPP5D (inositol polyphosphate-5-phosphatase D)
- IRAG2 (inositol 1,4,5-triphosphate receptor associated 2)
- ITGAL (integrin subunit alpha L)
- ITGB2 (integrin subunit beta 2)
- ITGB7 (integrin subunit beta 7)
- JAML (junction adhesion molecule like)
- LAPTM5 (lysosomal protein transmembrane 5)
- LCP2 (lymphocyte cytosolic protein 2)
- LIMD2 (LIM domain containing 2)
- LSP1 (lymphocyte specific protein 1)
- LTB (lymphotoxin beta)
- MAP4K1 (mitogen-activated protein kinase kinase kinase kinase 1)
- MFNG (MFNG O-fucosylpeptide 3-beta-N-acetylglucosaminyltransferase)
- MYO1F (myosin IF)
- MYO1G (myosin IG)
- NCF1 (neutrophil cytosolic factor 1)
- NCF1B (neutrophil cytosolic factor 1B (pseudogene))
- NCF1C (neutrophil cytosolic factor 1C (pseudogene))
- NCF4 (neutrophil cytosolic factor 4)
- NCKAP1L (NCK associated protein 1 like)
- NCR3 (natural cytotoxicity triggering receptor 3)
- NKG7 (natural killer cell granule protein 7)
- P2RY10 (P2Y receptor family member 10)
- P2RY8 (P2Y receptor family member 8)
- PARVG (parvin gamma)
- PIK3R5 (phosphoinositide-3-kinase regulatory subunit 5)
- PLCB2 (phospholipase C beta 2)
- PLEK (pleckstrin)
- PSTPIP1 (proline-serine-threonine phosphatase interacting protein 1)
- PTPN7 (protein tyrosine phosphatase non-receptor type 7)
- PTPRC (protein tyrosine phosphatase receptor type C)
- PTPRCAP (protein tyrosine phosphatase receptor type C associated protein)
- RASAL3 (RAS protein activator like 3)
- RASGRP2 (RAS guanyl releasing protein 2)
- RASSF5 (Ras association domain family member 5)
- RCSD1 (RCSD domain containing 1)
- S1PR4 (sphingosine-1-phosphate receptor 4)
- SASH3 (SAM and SH3 domain containing 3)
- SELL (selectin L)
- SELPLG (selectin P ligand)
- SEPTIN1 (septin 1)
- SH2D3C (SH2 domain containing 3C)
- SIT1 (signaling threshold regulating transmembrane adaptor 1)
- SLAMF1 (signaling lymphocytic activation molecule family member 1)
- SLAMF6 (SLAM family member 6)
- SNX20 (sorting nexin 20)
- TAGAP (T cell activation RhoGTPase activating protein)
- TASL (TLR adaptor interacting with endolysosomal SLC15A4)
- TBC1D10C (TBC1 domain family member 10C)
- TIPE2 (TNF alpha induced protein 8 like 2)
- TMC8 (transmembrane channel like 8)
- TRAF3IP3 (TRAF3 interacting protein 3)
- VAV1 (vav guanine nucleotide exchange factor 1)
- WAS (WASP actin nucleation promoting factor)

Set: Severe combined immunodeficiency due to CORO1A deficiency ORPHA:228003
